cortical dynamics defective early emb
Caenorhabditis elegans, WormBase phenotype annotations

Little/no cortical ruffling or pseudocleavage furrow, or excessive cortical activity. In C. elegans, this is often characterized at the two-cell stage.

Identifier: WBPhenotype:0001044
Parent terms: is a embryonic cell organization biogenesis variant; is a early embryonic lethal

Genes whose perturbation gives this phenotype (33):
- phac-1 (Phosphatase and actin regulator 2): (RNAi) WBPaper00025054
- ife-3 (Eukaryotic translation initiation factor 4E-3): (RNAi) WBPaper00025054
- cyp-31A2 (CYtochrome P450 family): (RNAi) WBPaper00033072
- ash-2 (B30.2/SPRY domain-containing protein;Set1/Ash2 histone methyltransferase complex subunit ash-2): (RNAi) WBPaper00025054
- gars-1 (Glycine--tRNA ligase): (RNAi) WBPaper00025054
- rga-4 (Rho-GAP domain-containing protein): (RNAi) WBPaper00025054
- rho-1 (Ras-like GTP-binding protein rhoA): (RNAi) WBPaper00025054; (RNAi) WBPaper00028408
- cyk-1 (WAPL domain-containing protein): (RNAi) WBPaper00037146
- F31A9.2 (ncRNA): (RNAi) WBPaper00025054
- cul-3 (Cullin family profile domain-containing protein;Cullin neddylation domain-containing protein;Cullin-3): (RNAi) WBPaper00026821
- arx-4 (putative actin-related protein 2/3 complex subunit 2): (RNAi) WBPaper00037146
- K09H11.16 (ncRNA): (RNAi) WBPaper00025054
- pyk-1 (Pyruvate kinase): (RNAi) WBPaper00025054
- gex-2 (Cytoplasmic FMR1-interacting protein homolog): (RNAi) WBPaper00037146
- ect-2 (Protein ECT2): (RNAi) WBPaper00028408
- let-502 (Rho-associated protein kinase let-502): (RNAi) WBPaper00025054
- attf-3 (C2H2-type domain-containing protein): (RNAi) WBPaper00025054
- rfl-1 (NEDD8-activating enzyme E1 catalytic subunit): (RNAi) WBPaper00026821
- pph-6 (Serine/threonine-protein phosphatase 6 catalytic subunit): (RNAi) WBPaper00025054
- dpm-1 (Dolichol-phosphate mannosyltransferase subunit 1): (RNAi) WBPaper00025054
- gck-1 (Germinal center kinase 1;non-specific serine/threonine protein kinase): (RNAi) WBPaper00025054
- arx-1 (Actin-related protein 3): (RNAi) WBPaper00025054
- gsy-1 (Glycogen): (RNAi) WBPaper00025054
- T04A8.7 (1,4-alpha-glucan branching enzyme): (RNAi) WBPaper00025054
- rga-3 (Rho-GAP domain-containing protein): (RNAi) WBPaper00025054; (RNAi) WBPaper00049021
- arx-2 (Actin-related protein 2): (RNAi) WBPaper00037146
- ntl-3 (NOT2/NOT3/NOT5 C-terminal domain-containing protein;Not3 domain-containing protein): (RNAi) WBPaper00025054
- ani-1 (Anillin-like protein 1): (RNAi) WBPaper00025054
- F56A11.6 (uncharacterized protein): (RNAi) WBPaper00037146
- cye-1 (G1/S-specific cyclin-E): (RNAi) WBPaper00025054
- arx-3 (Actin-related protein 2/3 complex subunit): (RNAi) WBPaper00037146
- kin-18 (Serine/threonine-protein kinase SULU): (RNAi) WBPaper00041637
- unc-45 (UNC-45/Cro1/She4 central domain-containing protein): (RNAi) WBPaper00031424
